# Balkan endemic nephropathy

Organism: Homo sapiens
Source: Enrichr library Rare Diseases AutoRIF ARCHS4 Predictions
Set type: genes associated with a disease
Resource: https://amp.pharm.mssm.edu/geneshot/

Genes (200):
A1CF, AADAC, ABCB4, ABCC6, ABCG8, ACAA1, ACADVL, ACOT12, ACOX2, ACSM2A, ACSM2B, ACSM5, ADH1A, ADH1C, ADH4, ADH6, AFM, AGT, AGXT, AGXT2, AHSG, AKR1C4, ALB, ALDH4A1, AMBP,
ANG, ANGPTL3, AOX1, APCS, APOA5, APOC1, APOC2, APOC3, APOC4-APOC2, APOH, ARG1, ASGR1, ASGR2, ASL, BAAT, BHMT, BHMT2, C1RL, C1S, C2, C3, C3P1, C4A, C4B, C4BPA,
C5, C6, C8A, C8B, C9, CERS2, CES1, CES2, CFB, CFHR2, CFHR5, CFI, CPB2, CREB3L3, CYP27A1, CYP2A6, CYP2C18, CYP2C8, CYP2C9, CYP2D6, CYP2E1, CYP4A11, CYP4F12, CYP4F2, CYP8B1,
DPYS, EHHADH, ENTPD5, EPHX1, EPS8L2, F11, F12, F13B, F2, F5, F7, F9, FABP1, FGA, FGB, FGG, FGL1, FMO3, FMO5, FTCD, FURIN, G6PC1, GAA, GBP7, GJB1,
GLYCTK, GYS2, H6PD, HABP2, HAO1, HAO2, HGD, HGFAC, HNF4A, HP, HPD, HPN, HPR, HPX, HRG, HSD17B6, HYAL1, IL13RA1, INHBC, ITIH1, ITIH2, ITIH3, ITIH4, KHK, KHNYN,
KNG1, LRP5, MAT1A, MBL2, MGAT4B, MOGS, MST1, MST1P2, MTND4P20, NR1H4, NR1I2, NUCB1, OAF, ORM1, ORM2, OSGIN1, OTC, P4HB, PAH, PC, PCK1, PCK2, PCYT2, PLA2G12B, PLG,
PLGLB2, PON1, POR, PROC, PRODH2, RBP5, RP4-608O15.3, RP5-966M1.6, RRBP1, SAA4, SDF4, SEC16B, SELENOP, SEMA4G, SEPHS2, SERPINA1, SERPINA11, SERPINA4, SERPINA5, SERPINA7, SERPINC1, SERPIND1, SERPINF2, SHMT1, SLC10A1,
SLC22A1, SLC22A7, SLC25A47, SLC27A2, SLC28A1, SLC2A2, SLC38A3, SLC39A14, SLCO1B1, TAT, TDO2, TF, TM4SF5, TMBIM1, TMPRSS6, TMT1A, TST, UGT1A3, UGT1A4, UGT1A9, UGT2B10, UGT2B4, UGT2B7, UROC1, VTN
